Set: Methylphenidate
Species: Homo sapiens
Database: Harmonizome dataset CTD Gene-Chemical Interactions
Description: A racemate comprising equimolar amounts of the two threo isomers of methyl phenyl(piperidin-2-yl)acetate. A central stimulant and indirect-acting sympathomimetic, is used (generally as the hydrochloride salt) in the treatment of hyperactivity disorders in children and for the treatment of narcolepsy. (Chemical Entities of Biological Interest Ontology, CHEBI_6887)
Link: http://ctdbase.org/detail.go?type=chem&acc=D008774
Set type: chemical
Association: gene-chemical associations by manual literature curation
Measurement: association by literature curation

Genes (12):
- DRD1 (dopamine receptor D1)
- NTRK2 (neurotrophic receptor tyrosine kinase 2)
- FOS (Fos proto-oncogene, AP-1 transcription factor subunit)
- SLC6A3 (solute carrier family 6 member 3)
- DRD2 (dopamine receptor D2)
- SNAP25 (synaptosome associated protein 25)
- BDNF (brain derived neurotrophic factor)
- CES1 (carboxylesterase 1)
- FOSB (FosB proto-oncogene, AP-1 transcription factor subunit)
- TAAR1 (trace amine associated receptor 1)
- MAPK1 (mitogen-activated protein kinase 1)
- MTOR (mechanistic target of rapamycin kinase)
